CSF1R
Homo sapiens, miEAA, miRTarBase mature

microRNAs (3):
- hsa-miR-34a-5p
- hsa-miR-22-3p
- hsa-miR-155-5p
